Set: PMC5987482-12864 2018 4810 MOESM6 ESM.xlsx-comb Risk down-Unnamed 4
Species: Homo sapiens
Database: Enrichr library Rummagene signatures
Study: PMC5987482
Set type: gene sets mined from supplementary tables of open-access papers
Resource: https://rummagene.com/

Labelled down (18):
EPHB6 DPYSL2 EPHA4 SEMA4F PPP3CA PLXNA4 SRGAP2 PLXNA3 RRAS SSH3 PPP3CB BMPR2 ID1 PDK1 SLIT2 SEMA3C NGEF EFNB3
